Organism: Homo sapiens
Source: Probes & Drugs

Targets (4):
- DRD2 (dopamine receptor D2): biochemical pActivity 5.35
- CHRM1 (cholinergic receptor muscarinic 1): biochemical pActivity 5.69; cellular pActivity 5.64
- CHRM2 (cholinergic receptor muscarinic 2): biochemical pActivity 4.02
- CHRM5 (cholinergic receptor muscarinic 5): biochemical pActivity 4.62

Compound: VU 0357017 hydrochloride
